HP_ANTI_GLUTAMIC_ACID_DECARBOXYLASE_ANTIBODY_POSITIVITY
Homo sapiens, MSigDB 2026.2.Hs, Human Phenotype Ontology

Anti-glutamic acid decarboxylase antibody positivity. The presence of autoantibodies (immunoglobulins) in the serum that react against glutamic acid decarboxylase. [PMID:27356651]

Exact source: HP:0025329

Members (9):
- CD274 (CD274 molecule)
- DUT (deoxyuridine triphosphatase)
- FCGR2C (Fc gamma receptor IIc (gene/pseudogene))
- FOXP3 (forkhead box P3)
- ITCH (itchy E3 ubiquitin protein ligase)
- KCNJ11 (potassium inwardly rectifying channel subfamily J member 11)
- PAX4 (paired box 4)
- PDCD1 (programmed cell death 1)
- RNU6ATAC (RNA, U6atac small nuclear)
